# Spontaneous pneumothorax

Organism: Homo sapiens
Source: Human Phenotype Ontology gene annotations

Pneumothorax occurring without traumatic injury to the chest or lung.

Genes with this phenotype in their diseases (20):
- PRDM10 (PR/SET domain 10): Birt-Hogg-Dubé syndrome (ORPHA:122, frequent)
- TGFB3 (transforming growth factor beta 3): Loeys-Dietz syndrome (ORPHA:60030, occasional)
- NRAS (NRAS proto-oncogene, GTPase): Langerhans cell histiocytosis (ORPHA:389, occasional)
- COL3A1 (collagen type III alpha 1 chain): autosomal dominant Ehlers-Danlos syndrome, vascular type (OMIM:130050, 1/1)
- TGFBR2 (transforming growth factor beta receptor 2): Loeys-Dietz syndrome (ORPHA:60030, occasional); Loeys-Dietz syndrome 2 (OMIM:610168)
- DZIP1L (DAZ interacting zinc finger protein 1 like): Autosomal recessive polycystic kidney disease (ORPHA:731, very rare)
- RAI1 (retinoic acid induced 1): Smith-Magenis syndrome (OMIM:182290, 1/2)
- SFTPC (surfactant protein C): surfactant metabolism dysfunction, pulmonary, 2 (OMIM:610913, 3/17)
- IPO8 (importin 8): Loeys-Dietz syndrome (ORPHA:60030, occasional)
- SMAD2 (SMAD family member 2): Loeys-Dietz syndrome (ORPHA:60030, occasional)
- THSD4 (thrombospondin type 1 domain containing 4): aortic aneurysm, familial thoracic 12 (OMIM:619825, 1/8)
- SMAD3 (SMAD family member 3): Loeys-Dietz syndrome (ORPHA:60030, occasional); aneurysm-osteoarthritis syndrome (OMIM:613795, 2/20)
- TGFBR1 (transforming growth factor beta receptor 1): Loeys-Dietz syndrome (ORPHA:60030, occasional)
- FLCN (folliculin): Birt-Hogg-Dubé syndrome (ORPHA:122, frequent); Birt-Hogg-Dube syndrome 1 (OMIM:135150, 27/51); familial spontaneous pneumothorax (OMIM:173600)
- PKHD1 (PKHD1 ciliary IPT domain containing fibrocystin/polyductin): Autosomal recessive polycystic kidney disease (ORPHA:731, very rare)
- TGFB2 (transforming growth factor beta 2): Loeys-Dietz syndrome (ORPHA:60030, occasional)
- ATP6V1E1 (ATPase H+ transporting V1 subunit E1): autosomal recessive cutis laxa type 2C (OMIM:617402, 2/3)
- ADAMTS3 (ADAM metallopeptidase with thrombospondin type 1 motif 3): hennekam lymphangiectasia-lymphedema syndrome 3 (OMIM:618154, 1/2)
- MAP2K1 (mitogen-activated protein kinase kinase 1): Langerhans cell histiocytosis (ORPHA:389, occasional)
- CAV1 (caveolin 1): partial lipodystrophy, congenital cataracts, and neurodegeneration syndrome (OMIM:606721, 1/2)

Genes in whose patients this phenotype was looked for and not seen (1):
- SMAD2 : Loeys-Dietz syndrome 6 (OMIM:619656, 0/9)

Further genes annotated to more specific terms (3):
SFTPB CCR2 ADAMTS2

Identifier: HP:0002108
Synonyms: Spontaneous collapsed lung
Parent terms: is a Pneumothorax
Child terms with annotated genes: Spontaneous neonatal pneumothorax (3)
